Organism: Homo sapiens
Source: Enrichr library Rummagene signatures
Set type: gene sets mined from supplementary tables of open-access papers
Resource: https://rummagene.com/

Labelled up (18):
CDV3, ASF1A, WARS1, AKTIP, CAPNS1, KIF13A, MAP2K7, BIVM, OCLN, TBKBP1, CELF2, AFDN, MME, GAA, KCNIP4, GLCE, ELMOD2, SRP19

Gene list: PMC5309579-PHY2-5-e13133-s002.docx-0-Supplementary Table 2 Top 20 Annotated Genes Up Regulated In Control Males Compared To Control Females Shaded Row Is Also Included In The BPA Group Table 4 1
Study: PMC5309579
